Relations of Homo sapiens CHTOP in curated interaction databases, through Pathway Commons

CHTOP interacts with AATF (BioGRID) [PMID 31363146]; ACE2 (BioGRID) [PMID 36057605]; ACTC1 (BioGRID) [PMID 30890647]; ACTN3 (BioGRID) [PMID 33961781]; AGR2 (BioGRID) [PMID 30575818]; ALYREF (IntAct) [PMID 23299939]; APOBEC3C (IntAct/BioGRID) [PMID 32296183]; APP (IntAct/BioGRID) [PMID 21832049, 25959826]; ATG12 (IntAct) [PMID 17353931]; ATG16L1 (BioGRID) [PMID 30196744]; ATP1A4 (BioGRID) [PMID 33961781]; AURKAIP1 (IntAct/BioGRID) [PMID 29568061]; AXL (IntAct/BioGRID) [PMID 35384245]; B3GNT2 (BioGRID) [PMID 33961781]; BCLAF1 (IntAct/BioGRID) [PMID 26496610]; BHLHA15 (BioGRID) [PMID 33961781]; BIRC3 (BioGRID) [PMID 30948266]; BMI1 (IntAct/BioGRID) [PMID 24457600, 34316702]; BRD2 (BioGRID) [PMID 30554943]; BRD3 (BioGRID) [PMID 30554943]; BRD4 (BioGRID) [PMID 30554943, 32416067]; BRD8 (BioGRID) [PMID 31753913]; BRDT (BioGRID) [PMID 30554943]; BTF3 (BioGRID) [PMID 33644029]; C1QBP (BioGRID) [PMID 33961781].
CHTOP interacts with CANX (IntAct/BioGRID) [PMID 29568061]; CBX6 (BioGRID) [PMID 33961781]; CCAT1 (BioGRID) [PMID 34431227]; CCDC8 (BioGRID) [PMID 24711643]; CCND1 (BioGRID) [PMID 21654808]; CDK1 (IntAct/BioGRID) [PMID 32707033]; CDK18 (IntAct/BioGRID) [PMID 32707033]; CENPC (IntAct/BioGRID) [PMID 30021884]; CEP170 (IntAct) [PMID 35709258]; CEP290 (IntAct/BioGRID) [PMID 26638075]; CEP63 (IntAct) [PMID 35709258]; CFTR (IntAct) [PMID 26618866, 29924966]; CHCHD10 (IntAct/BioGRID) [PMID 28514442, 33961781]; CHCHD2 (BioGRID) [PMID 33961781]; CHD3 (BioGRID) [PMID 28977666]; CHD4 (BioGRID) [PMID 28977666]; CIC (BioGRID) [PMID 29844126]; CIZ1 (BioGRID) [PMID 33961781]; CLK3 (BioGRID) [PMID 33961781]; COPRS (BioGRID) [PMID 33961781]; COX15 (IntAct/BioGRID) [PMID 29128334]; CPSF6 (BioGRID) [PMID 35271311]; CUL7 (BioGRID) [PMID 31343991]; DCTN1 (IntAct/BioGRID) [PMID 26638075]; DDRGK1 (BioGRID) [PMID 32807901].
CHTOP interacts with DDX21 (BioGRID) [PMID 35271311]; DDX39A (IntAct/BioGRID) [PMID 30021884, 32296183]; DDX39B (BIND/IntAct/BioGRID) [PMID 14667819, 23299939, 27684187, 30021884, 32296183, 32989256 and 1 more]; DLST (IntAct/BioGRID) [PMID 29128334]; DOT1L (BioGRID) [PMID 35850772]; EIF4A3 (IntAct/BioGRID) [PMID 23084401]; ELAVL1 (BioGRID) [PMID 19322201]; EMC4 (BioGRID) [PMID 33961781]; EP300 (BioGRID) [PMID 30110629, 33742100]; EPHA10 (IntAct/BioGRID) [PMID 35384245]; EPHB4 (IntAct/BioGRID) [PMID 35384245]; ERBB3 (IntAct/BioGRID) [PMID 35384245]; ERH (IntAct/BioGRID) [PMID 20360068, 25284789, 25416956, 30021884, 32296183, 33961781]; ESR1 (IntAct/BioGRID) [PMID 31527615]; ESR2 (BioGRID) [PMID 29509190]; EZH2 (BioGRID) [PMID 36517590]; FANCD2 (BioGRID) [PMID 31180492]; FBXW7 (BioGRID) [PMID 33658012]; FGFBP1 (BioGRID) [PMID 33961781]; FMR1 (BioGRID) [PMID 29395067]; FYTTD1 (IntAct/BioGRID) [PMID 26186194, 28514442, 33961781]; GABARAPL2 (IntAct) [PMID 20562859]; GATA4 (BioGRID) [PMID 35182466]; GBF1 (BioGRID) [PMID 31519766]; GEMIN6 (BioGRID) [PMID 33961781].
CHTOP interacts with GSK3A (IntAct/BioGRID) [PMID 30824926]; H2BC3 (BioGRID) [PMID 27248496]; H3C1 (IntAct/BioGRID) [PMID 29568061]; H3C10 (IntAct/BioGRID) [PMID 29568061]; H3C11 (IntAct/BioGRID) [PMID 29568061]; H3C12 (IntAct/BioGRID) [PMID 29568061]; H3C2 (IntAct/BioGRID) [PMID 29568061]; H3C3 (IntAct/BioGRID) [PMID 29568061]; H3C4 (IntAct/BioGRID) [PMID 29568061]; H3C6 (IntAct/BioGRID) [PMID 29568061]; H3C7 (IntAct/BioGRID) [PMID 29568061]; H3C8 (IntAct/BioGRID) [PMID 29568061]; H4C1 (BioGRID) [PMID 30804502]; H4C11 (BioGRID) [PMID 30804502]; H4C12 (BioGRID) [PMID 30804502]; H4C13 (BioGRID) [PMID 30804502]; H4C14 (BioGRID) [PMID 30804502]; H4C15 (BioGRID) [PMID 30804502]; H4C16 (BioGRID) [PMID 30804502]; H4C2 (BioGRID) [PMID 30804502]; H4C3 (BioGRID) [PMID 30804502]; H4C4 (BioGRID) [PMID 30804502]; H4C5 (BioGRID) [PMID 30804502]; H4C6 (BioGRID) [PMID 30804502]; H4C8 (BioGRID) [PMID 30804502].
CHTOP interacts with H4C9 (BioGRID) [PMID 30804502]; HDLBP (BioGRID) [PMID 36244648]; HECW2 (BioGRID) [PMID 24163370]; HEXIM1 (BioGRID) [PMID 29845934]; HMGB1 (IntAct/BioGRID) [PMID 29721183]; HNRNPA1 (BioGRID) [PMID 34079125]; HSD17B10 (IntAct/BioGRID) [PMID 29128334]; HSF1 (BioGRID) [PMID 36339263]; HSF2 (IntAct/BioGRID) [PMID 26496610]; HSPA1A (BioGRID) [PMID 32687490]; HSPA1B (BioGRID) [PMID 32687490]; HSPA7 (BioGRID) [PMID 32687490]; HSPA8 (BioGRID) [PMID 32687490]; JUN (IntAct) [PMID 25609649]; KDM4A (IntAct/BioGRID) [PMID 24981860]; KDM5B (IntAct/BioGRID) [PMID 24981860]; KHDRBS2 (IntAct/BioGRID) [PMID 25416956, 32296183]; KIF14 (BioGRID) [PMID 31586073]; KLHL20 (BioGRID) [PMID 33961781]; L1TD1 (IntAct) [PMID 25702638]; LARP7 (BioGRID) [PMID 29845934]; LBR (IntAct/BioGRID) [PMID 28514442, 33961781]; LRRK2 (IntAct) [PMID 31046837]; LUZP4 (BioGRID) [PMID 25662211]; MAFB (BioGRID) [PMID 31822558].
CHTOP interacts with MAGOH (IntAct/BioGRID) [PMID 23084401]; MAP1LC3A (IntAct) [PMID 20562859]; MAP2K5 (IntAct/BioGRID) [PMID 32707033]; MAP4 (IntAct/BioGRID) [PMID 30021884]; MAPT (IntAct) [PMID 35063084]; MAST1 (IntAct/BioGRID) [PMID 32707033]; MEN1 (BioGRID) [PMID 35850772]; MEPCE (BioGRID) [PMID 29845934]; MERTK (IntAct/BioGRID) [PMID 35384245]; MORF4L1 (IntAct/BioGRID) [PMID 24981860]; MOV10 (BioGRID) [PMID 22658674]; MTIF2 (IntAct/BioGRID) [PMID 30021884]; MYC (BioGRID) [PMID 29467282, 35013218]; MYCN (BioGRID) [PMID 35013218]; MYH7B (BioGRID) [PMID 33961781]; NAA40 (BioGRID) [PMID 33916271]; NCBP3 (IntAct/BioGRID) [PMID 32960270, 33961781, 34079125]; NHLRC2 (BioGRID) [PMID 30397336]; NLRP7 (BioGRID) [PMID 33838681]; NPHP1 (IntAct/BioGRID) [PMID 26638075]; NXF1 (IntAct/BioGRID) [PMID 22658674, 23299939]; NXT1 (IntAct) [PMID 23299939]; OASL (IntAct/BioGRID) [PMID 30833792]; OBSL1 (BioGRID) [PMID 24711643]; ODF2 (IntAct) [PMID 35709258].
CHTOP interacts with PARK7 (IntAct/BioGRID) [PMID 29128334]; PARP1 (BioGRID) [PMID 35013556]; PDHA1 (IntAct/BioGRID) [PMID 29128334]; PELP1 (BioGRID) [PMID 22872859]; PHLDB3 (IntAct/BioGRID) [PMID 32296183]; PLEKHA4 (BioGRID) [PMID 31091453]; POC1B (BioGRID) [PMID 24981860]; POC5 (IntAct/BioGRID) [PMID 26638075]; POTEE (BioGRID) [PMID 33961781]; PPP1CC (BioGRID) [PMID 30344098]; PRMT1 (IntAct/BioGRID) [PMID 19858291, 22872859, 25284789, 33643786, 33961781, 34728620]; PRMT5 (BioGRID) [PMID 25284789, 33961781]; PRMT8 (IntAct/BioGRID) [PMID 26186194, 28514442, 33961781]; PRP4K (BioGRID) [PMID 35271311]; PTEN (BioGRID) [PMID 32249768]; RAF1 (BioGRID) [PMID 36244648]; RANBP9 (BioGRID) [PMID 35833506]; RBM3 (IntAct/BioGRID) [PMID 32296183]; RBM33 (BioGRID) [PMID 35271311]; RBM39 (BioGRID) [PMID 28302793, 35271311]; RBM8A (BioGRID) [PMID 35271311]; RBX1 (BioGRID) [PMID 30349055]; RECQL4 (BioGRID) [PMID 29229926]; RIOK1 (BioGRID) [PMID 33961781]; RNF113A (BioGRID) [PMID 35819319].
CHTOP interacts with RNF123 (BioGRID) [PMID 29676528]; RNF2 (BioGRID) [PMID 24457600]; RNF31 (BioGRID) [PMID 27545878]; RPGRIP1L (IntAct/BioGRID) [PMID 26638075]; RPL14 (BioGRID) [PMID 33961781]; RSPO1 (IntAct/BioGRID) [PMID 26186194, 28514442, 33961781]; RYBP (IntAct) [PMID 34316702]; RYK (IntAct/BioGRID) [PMID 35384245]; SARNP (IntAct/BioGRID) [PMID 28514442, 33961781]; SCLT1 (IntAct/BioGRID) [PMID 26638075]; SF3A1 (BioGRID) [PMID 35271311]; SFN (BioGRID) [PMID 17361185]; SLC16A11 (IntAct) [PMID 28666119]; SMN1 (IntAct/BioGRID) [PMID 25416956, 32296183]; SMN2 (IntAct/BioGRID) [PMID 25416956, 32296183]; SMPX (BioGRID) [PMID 33961781]; SNRNP70 (BioGRID) [PMID 29802200]; SNRPA (IntAct/BioGRID) [PMID 32296183, 35271311]; SNRPB (BioGRID) [PMID 35271311]; SNRPC (BioGRID) [PMID 35271311]; SNRPF (BioGRID) [PMID 35271311]; SOAT1 (IntAct/BioGRID) [PMID 29128334]; SOX2 (BioGRID) [PMID 34732716]; SP100 (BioGRID) [PMID 31753913]; SPTB (BioGRID) [PMID 33961781].
CHTOP interacts with SRPK1 (IntAct/BioGRID) [PMID 25852190, 32707033]; SRPK2 (IntAct/BioGRID) [PMID 23602568, 32707033]; SRPK3 (IntAct/BioGRID) [PMID 23602568, 32707033]; SRSF2 (IntAct) [PMID 23299939]; SSRP1 (BioGRID) [PMID 35271311]; STT3B (IntAct) [PMID 35384245]; SUZ12 (BioGRID) [PMID 24457600]; TBX5 (BioGRID) [PMID 35182466]; TDP1 (IntAct/BioGRID) [PMID 24981860]; THOC1 (IntAct/BioGRID) [PMID 23299939, 26496610]; THOC2 (IntAct/BioGRID) [PMID 23299939, 26496610]; THOC5 (IntAct/BioGRID) [PMID 23299939, 26496610]; THOC7 (IntAct/BioGRID) [PMID 26496610]; TNFRSF13B (IntAct/BioGRID) [PMID 28514442, 33961781]; TOP1 (BioGRID) [PMID 35271311]; TRIB2 (IntAct/BioGRID) [PMID 32707033]; TRIM67 (BioGRID) [PMID 36215168]; TUBA3C (BioGRID) [PMID 33961781]; TYRO3 (BioGRID) [PMID 35384245]; U2AF2 (BioGRID) [PMID 26641092]; UBE2O (BioGRID) [PMID 36273042]; VDAC1 (IntAct/BioGRID) [PMID 29128334]; VRK1 (BioGRID) [PMID 28927264]; WDR5 (BioGRID) [PMID 33022573]; WDR77 (BioGRID) [PMID 25284789, 33961781].
CHTOP interacts with WWP2 (BioGRID) [PMID 31048545]; ZC3H11A (BioGRID) [PMID 33961781]; ZC3H14 (BioGRID) [PMID 33961781]; ZC3H18 (IntAct/BioGRID) [PMID 29298432]; ZDHHC5 (IntAct) [PMID 31402609]; ZNF263 (BioGRID) [PMID 32051553]; ZNF330 (BioGRID) [PMID 34079125]; ZNF579 (BioGRID) [PMID 33961781]; ZNF585A (IntAct/BioGRID) [PMID 30021884]; ZRANB1 (BioGRID) [PMID 35944360].
CHTOP is in a complex with ALYREF (IntAct) [PMID 14681455, 33191911]; DDX39A (IntAct) [PMID 14681455, 33191911]; DDX39B (IntAct) [PMID 14681455, 33191911]; ERH (IntAct/CORUM) [PMID 14681455, 25284789, 33191911]; FYTTD1 (IntAct) [PMID 14681455, 33191911]; LUZP4 (IntAct) [PMID 14681455, 33191911]; NCBP3 (IntAct) [PMID 14681455, 33191911]; POLDIP3 (IntAct) [PMID 14681455, 33191911]; PRMT1 (CORUM) [PMID 25284789]; PRMT5 (CORUM) [PMID 25284789]; SARNP (IntAct) [PMID 14681455, 33191911]; THOC1 (IntAct) [PMID 14681455, 33191911]; THOC2 (IntAct) [PMID 14681455, 33191911]; THOC3 (IntAct) [PMID 14681455, 33191911]; THOC5 (IntAct) [PMID 14681455, 33191911]; THOC6 (IntAct) [PMID 14681455, 33191911]; THOC7 (IntAct) [PMID 14681455, 33191911]; WDR77 (CORUM) [PMID 25284789]; ZC3H11A (IntAct) [PMID 14681455, 33191911].